# methylenetetrahydrofolate dehydrogenase (NAD+) activity

Organism: Homo sapiens
Source: Gene Ontology annotations
Aspect: molecular function
Evidence codes: IBA biological aspect of ancestor; IDA direct assay; IEA electronic annotation; IMP mutant phenotype; ISS sequence or structural similarity; TAS traceable author statement

Catalysis of the reaction: (6R)-5,10-methylene-5,6,7,8-tetrahydrofolate + NAD+ = (6R)-5,10-methenyltetrahydrofolate + NADH.

Genes annotated directly (2):
- MTHFD2 (methylenetetrahydrofolate dehydrogenase (NADP+ dependent) 2, methenyltetrahydrofolate cyclohydrolase): enables, IMP PMID:16100107; IDA PMID:8218174; TAS; IEA; 1 more
- MTHFD2L (methylenetetrahydrofolate dehydrogenase (NADP+ dependent) 2 like): enables, TAS; IEA; ISS

Identifier: GO:0004487
Parent terms: is a oxidoreductase activity, acting on the CH-NH group of donors, NAD or NADP as acceptor
